Gene set: ima-3
Species: Caenorhabditis elegans
Database: WormEnrichr library PPI Hubs BioGRID 2018
Set type: interaction partners of the named gene

Genes (36):
- arrd-13 (Arrestin C-terminal-like domain-containing protein)
- arrd-19 (Arrestin C-terminal-like domain-containing protein)
- C16C8.12 (SKA2 domain-containing protein)
- C27D9.1 (F-box domain-containing protein)
- C53D5.5 (Gamma-glutamyltranspeptidase 1)
- C54E10.6 (Protein MNN4-like)
- CC8.1
- cdc-6 (Cell division control protein)
- cdd-2 (Cytidine deaminase)
- cdl-1 (Histone RNA hairpin-binding protein)
- dod-6 (ShKT domain-containing protein)
- eif-2Balpha (Translation initiation factor eIF2B subunit alpha)
- exh-1 (T20D4.11-like domain-containing protein)
- F20C5.6 (ELKS/RAB6-interacting/CAST family member 2)
- F46G10.1 (BTB domain-containing protein)
- F52C6.2 (Ubiquitin-like domain-containing protein)
- F54D10.7 (Ubiquitin-like domain-containing protein)
- ftn-2 (Ferritin)
- gei-4 (BZIP domain-containing protein)
- gldr-2 (PAP-associated domain-containing protein)
- lag-1 (Suppressor of hairless protein homolog)
- lir-1 (BED-type domain-containing protein;LIn-26 Related)
- lmn-1 (Lamin-1)
- nhr-20 (Nuclear hormone receptor family member nhr-20)
- npp-16 (Nuclear pore complex protein npp-16)
- npp-7 (RanBP2-type domain-containing protein)
- parn-2 (Target of EGR1 protein 1)
- phat-1 (ShKT domain-containing protein)
- ran-2 (Ran GTPase-activating protein 2)
- scrm-1 (Phospholipid scramblase)
- scrm-2 (Phospholipid scramblase)
- sld-2 (Ribosome biogenesis protein NOP53)
- tlf-1 (TATA box-binding protein-like 1)
- Y105C5B.19 (Major sperm protein)
- Y119C1A.1 (RanBP2-type domain-containing protein)
- Y69H2.3 (Follistatin-like domain-containing protein;TIL domain-containing protein)
